Organism: Homo sapiens
Source: Harmonizome dataset DisGeNET Gene-Disease Associations
Set type: disease
Association: gene-disease associations curated from genetic association studies
Measurement: genetic association by data aggregation from genome-wide association and other genetic association studies

Genes (9):
GNAS, SMC3, TBX5, SF3B4, WNT7A, ESCO2, NIPBL, SALL4, RBM8A

Set: Phocomelia
Missing or malformed long bones of the extremities with the distal parts (such as hands and/or feet) connected to the variably shortened or even absent extremity, leading to a flipper-like appearance, as opposed to other forms of limb malformations were either the hole limb is missing (such as amelia), or the distal part of a limb is absent (peromelia). (Human Phenotype Ontology, HP_0009829)
Link: https://www.disgenet.org/browser/0/1/0/C0031575
